Organism: Rattus norvegicus
Source: miEAA, miRWalk Pathways mature

microRNAs (3):
rno-miR-384-5p, rno-miR-290, rno-miR-499-5p

microRNA set: rno04662 B cell receptor signaling pathway
